microRNA set: Phenylalanine metabolism
Species: Gallus gallus
Database: miEAA, KEGG mature

microRNAs (1):
gga-miR-1690-5p
